Organism: Mus musculus
Source: miEAA, GO Annotations indirect mature

microRNAs (9):
mmu-miR-706, mmu-miR-292a-5p, mmu-miR-10b-5p, mmu-miR-1192, mmu-miR-3082-5p, mmu-miR-495-3p, mmu-miR-290a-5p, mmu-miR-10a-5p, mmu-miR-339-5p

microRNA set: positive regulation of inositol-polyphosphate 5-phosphatase activity (GO:0010925)
